Organism: Macaca mulatta
Source: Gene Ontology annotations
Aspect: biological process
Evidence codes: IEA electronic annotation

Genes annotated directly (2):
- EMP2 (epithelial membrane protein 2): involved in, IEA
- FLOT1 (flotillin 1): involved in, IEA

Further genes annotated to more specific terms (6):
- ILK (integrin linked kinase)
- PACSIN2 (protein kinase C and casein kinase substrate in neurons 2)
- CAV3 (caveolin 3)
- ARFGAP3 (ADP ribosylation factor GTPase activating protein 3)
- CAV2 (caveolin 2)
- CAV1 (caveolin 1)

GO term: plasma membrane raft assembly
The aggregation, arrangement and bonding together of a set of components to form a plasma membrane raft.
Identifier: GO:0044854
Parent terms: is a membrane raft assembly; is a plasma membrane raft organization
Child terms with annotated genes: caveola assembly (7)
